NACC2 (NACC family member 2)
Homo sapiens, ChEA3 tissue library, osteoblast

Content: genes co-expressed with the factor in samples of this tissue

Co-expressed genes (300):
PXDN, COL5A2, RNF216, BICD2, PCSK7, RNF41, ATP7B, TES, SLMAP, OSBPL9, FERMT2, CTNND1, PYGB, SPARC, FBLIM1, SEPTIN5, CHSY3, ACTN1, MCU, MTCL1, ZFP69B, ENDOD1, ATXN1, ACTA2, PDXDC1,
EPS8, C5orf24, NEXN, PRKAB2, NREP, TPM1, PCDH1, SERPINH1, TAGLN, IFFO2, SHOC2, MSRB3, POSTN, RNF217, HSPA8P4, PDLIM5, BMP1, LMOD1, FBXL22, ETV6, TRAF6, SMURF1, VCL, COL4A1, NPTN,
COL1A2, COL5A1, SSH1, DLC1, HIF1A, AMMECR1, SIAH2, PCDHGB4, KDM5B, SLC1A4, P3H1, INPP5A, FAM114A1, FOXC2, ARSJ, PAWR, PRR14L, ARHGEF2, DACT1, ENAH, COG5, FBH1, ITGAV, TDG, ZNF275,
XXYLT1, SYNC, LAMB1, KCTD20, MAP10, ARHGAP1, ZNF699, C17orf107, PVR, CNST, UTP14C, SLC10A7, ARHGEF7, USP47, BGN, AC093724.2, WDR44, RSPRY1, LASP1, FBXW8, STK38L, MID2, SPECC1L, FNDC3B, SEC23A,
MTMR2, MAGED4B, DICER1, LPP, MTMR9, TANC1, COG7, COL4A2, BTBD7, MYL9, CCDC186, LGMN, TET3, PJA1, MAML2, ZNF597, SHROOM4, SLC37A3, DIP2C, SEC31A, TP53BP2, CUX1, SACS, USP38, TPM2,
PYCR1, B3GALT6, UBE3C, VASP, ZBED4, FLNA, ASCC3, LMF1, NDEL1, PPP3CC, KCTD1, SEC24D, KCTD10, CHAC1, ZNF260, PARG, KLHL18, DSP, TMCC1, KLHL28, FARP2, PHTF2, PRKACB, RAB2A, POLR3B,
PUM1, PLEKHG2, TLN1, C11orf24, FAM27E3, SRPK2, SGPL1, CCDC126, MTDH, TMEM181, LYSMD1, CEP104, PPP1R12A, POLR3D, DAAM2, SLC20A2, RIC1, ARFGAP3, ROR1, MAGED4, CNN1, ARL8A, IPPK, ZNF518B, ARHGAP24,
ARHGAP42, GPX7, IFRD1, FOXN3, RC3H2, CUEDC1, GLIS1, LRRC8A, TNFAIP1, FILIP1L, PIP4K2A, RBAK, CCSER2, NMD3, VPS37A, KCTD15, GALNT10, ITPR2, GARRE1, NEDD9, GSK3B, PRAG1, L3MBTL3, LIMS2, PCGF3,
FOXS1, RPS11P5, TMEM117, DDAH1, TGFB1I1, TTPAL, DUSP8, TADA2B, OSBP, NOTCH3, ARCN1, DDI2, UBR3, RHOJ, MBNL1, XPR1, LEMD3, ZNF69, ZNF281, LRP6, GFPT1, MINAR1, NUDT4B, NUDT4P2, CCDC6,
FKBP14, ZNF786, FBXO30, TEAD3, PGM3, MAP3K1, ZNF134, ZNF827, ARMCX5, PALLD, PIGS, GCNT4, WSB2, EXT1, MICU3, CRK, TGFB2, CUL5, FN1, ROCK1, CAV2, RARB, SNPH, SH3RF1, RP11-589M4.4,
ARID5B, ATAD1, CHFR, ZNF18, DAAM1, TBC1D2B, ATP11C, GNAQ, CAMSAP1, ADM2, KIF5B, CDKN2B, ZNF561, AAK1, TTC23, DYM, LARP1B, C1orf198, DTD2, SORT1, TRAF5, NCKAP5L, NPAS4, PPP1R15B, TOM1L2,
RIT1, ZKSCAN2, RAB3GAP2, PPP1R14A, ZNF155, DYRK2, PRR16, PLS3, ZYX, TRAPPC10, GOLPH3, FBXW11, INHBA, AKIRIN1, AMIGO2, SEPTIN11, NKIRAS2, KMT5B, PXDC1, ARHGAP31, RABGAP1, SLC45A4, STK39, MFAP3, PMM2
